# H3K27me3_CD4+ CD25- CD45RA+ Naive Primary Cells

Organism: Homo sapiens
Source: Harmonizome dataset Roadmap Epigenomics Histone Modification Site Profiles
Set type: histone modification site profile
Association: gene-histone modification site profile associations by modification of histone near gene in cell or tissue
Measurement: histone DNA-binding by ChIP-seq

Genes (755):
TAT, MAP1A, APBB2, DOC2B, POU2AF3, MIR203B, ATP2B2, ACTL6B, CCKAR, THSD7A, GRM7, LPCAT2, FSTL3, GFPT2, DRC1, MIR4783, ISM2, SMO, OXTR, ANK2, GAL, LUZP2, MIR2277, MAP7D2, LYPD5,
ZNF608, P2RY2, LGALS3, PHLDA2, GPR158, FAT4, TAC1, UNC5D, COXFA4L2, POGLUT2, SLC30A3, TOR4A, FAM149A, PEG10, DLGAP1, SEMA6D, GNG12, RNF223, PPP1R14A, P2RY6, BMP6, CIZ1, TDRP, PHOSPHO1, LOXL2,
PCDHAC2, TST, DUOXA2, STEAP2, ZNF300, VSNL1, CHRNB2, B4GALNT2, LMO2, LRRK2, COL12A1, PRKCG, STAC2, NTNG2, LMO3, PTN, MYO6, LINGO1, LTBR, DGKG, MIR100HG, SYNPR, APCDD1L, NTM, SRGAP1,
GAB4, PLCB4, PENK, LOC100190940, TTC39A, HMHB1, C1QTNF12, EVX2, EGLN3, CCDC39, CLTRN, EPHX3, BIVM, LOC645166, CKM, PLCG2, CA8, EIF4E3, MPST, CYP1B1, MMP16, GRM1, MIR4731, FMNL2, DPYSL5,
PCGF2, FIGN, GRIN2C, ARHGAP20, TTBK1, CHST6, PDGFRA, MGST1, CCKBR, SIGLEC6, CCDC68, PEX5L, PAPLN, AKR7L, MOGAT1, ADAMTS1, ARK2C, NFATC4, ZNF214, YBX3P1, B4GALT6, GRIN3A, DNAH9, CXCL3, ACADL,
B3GNT7, EYA4, CCSER1, MEIOB, TRIM6-TRIM34, NBL1, PCDHA12, FAM3B, ZNF385B, CHL1, NODAL, LRRC10B, IL17RB, DRC11, SSTR2, MLNR, TF, GREM2, DLL4, ANKRD18DP, VWDE, PLS3, SERPINE1, PLCXD3, OBSL1,
SPIB, LMOD1, CLXN, PHOX2A, CRYAB, KIAA1217, FADS6, CCDC169-SOHLH2, CHDH, STXBP5L, CALCR, HHIPL1, ZNF878, TMC7, PAPOLB, FBN2, DMRT1, GUCY1A1, HTRA3, GFRA1, CHST3, VWA5B2, H2AC2P, OVCH1, C9orf50,
RGS22, DCLK2, NIBAN1, ANGPTL4, OR3A1, AMPH, SVOP, TRIM6, GLRA3, LRRTM3, ATRNL1, CIBAR1, SMOC1, MIR496, KRT26, GNAO1-AS1, LAMA2, ELN, DSG2, UGGT2, TMEM176B, CEP15, EREG, ACSS3, C1QTNF2,
NKAIN4, MYRF, GABRA5, DOC2A, OR4E2, FAAH, KCNJ2, STK32A, CFAP69, NLRP14, TEX36, SCD5, PRKG2, PLK1, ANKRD18B, TRPV4, ANGPT1, ANKS4B, CHRD, MRAS, DNASE1L2, FLT1, ADAMTSL3, CLCN4, WNT3A,
SLC37A2, KLC3, CDCA7, CMKLR2, VASH1, SLC35G2, F2R, LY6H, FAM20A, ASTN2, MYO1E, SLC25A27, FGF17, SYTL4, CREG2, BCL2L2, PCDHA1, GPR25, MIR4801, FAM120A2P, TPBG, NDNF, MYOCD, EGFLAM, EPS8L1,
PCDHA13, NECAB1, WDR86, PLTP, ADGRB1, CFTR, HTR5A, COL8A1, SLC26A4, GABRG3, LYPD6B, TTC34, PAEP, PRLHR, CPED1, PLBD1, FOXR1, TLL1, FBXL7, GFRA3, PRRG1, PNOC, MYOD1, ST3GAL6, LGR6,
CCDC190, CCDC169, GRIA1, MIR4497, EPHX4, FSCN1, OLIG1, NIM1K, HMCN1, CYP27A1, GRIN2A, BEND4, SERPINA5, SCRT2, MYO7A, CADPS, GAS6, SLC30A10, EFNB3, DOCK8-AS1, MYCL, GNG4, SFRP5, SYNE1, ZNF365,
TMEM163, MLPH, PVALEF, GCSAML, RAB31, TMEM37, CDH7, SLC24A4, LINC02872, TEX19, GAB1, RAD51AP2, MIR203A, TGFB1I1, CA14, LAMC2, SHROOM4, DYNLT5, GHSR, VMO1, FCHO2, NCAM1, KCNJ8, FAM131C, UTS2B,
NMNAT2, DUSP15, RTN4RL1, PTPN14, LRRC8E, CEMIP, SGCE, P2RX6P, PTCH1, TMEM200B, FFAR2, FSTL1, CIBAR1-DT, ST6GALNAC5, CRYGD, SPINT3, HES3, TRIM71, COL13A1, EGFL6, GCGR, IGFBP1, ADAMTS9-AS2, SLC16A9, ANPEP,
LOC148709, PTCH2, CPVL, PRUNE2, ADORA2A-AS1, MC3R, ABCB4, SEPTIN3, MSRB3, BSND, KCNS3, KCNH7, GRB7, AK1, MYOM2, SPARC, ENO4, SHISAL2B, IL13RA1, GNA14, BAIAP3, LINGO3, ADORA2B, BOK-AS1, MTCL3,
ABCC13, EPHA6, PCDHGA8, CRACDL, FOXA3, LINC03042, OR6C70, OR10G3, KCNQ1DN, CYBRD1, CNTN5, LINC00272, MIR196A2, SNX16, HES1, NID2, VN1R10P, ZBTB8B, SGMS2, IFTAP, TM6SF2, GPX5, ADAM11, NPY2R, PCDHA2,
FOXN4, SNX22, SLC49A3, CLDN1, SPTSSB, HCRTR2, NID1, CYGB, CD24, TNS3, PLD1, MATN3, TMEM132A, GRIA4, MLC1, LHX1, CCR10, MCOLN3, FUT9, USH1G, MTNR1A, PLEKHA7, EFS, CNGA3, DSCAM,
PCDHB5, NALCN, ETV7, NMU, PCDHA9, CMTM2, LRGUK, LCE5A, GPR62, ZNF718, VSIG10, VSTM4, ALOX15, LMNA, MAP2, FRAS1, B3GAT2, C5orf52, AHCY, GRTP1, LINC00244, HYDIN, ATP8B5P, BCAM, LOC728819,
MNS1, DZIP1L, THBS4, LNX1, FOLR2, LHCGR, MIR3976, LOC375196, ZNF454, LOC389332, FAM47E-STBD1, PLAC9, CNTNAP5, GALNT8, SPHKAP, PRODH, LGR4, KLHL14, NACAD, EPHA4, CD34, MCEMP1, PSKH2, SYT10, PLEKHG6,
BCAR3, GSN, WNT10B, CMBL, BANK1, MARVELD3, ATOH7, CAMK2N2, TYMSOS, SCRN1, KNDC1, SYCP1, SELENOV, STEAP4, MYO3A, LOC392232, KCNIP1, PCDH20, TCF7L1, SLC26A8, PIEZO2, HHEX, PTGR1, ZSWIM2, SCIN,
COL23A1, STEAP1, PPP1R42, GREM1, ARX, ZNF334, MAB21L1, LOC283038, TCEAL7, IQSEC2, SUOX, SMIM10, CA12, SLC2A2, WIF1, FMO6P, FAM110C, IGSF1, ZNF660, MTNR1B, ADCY6, GJD4, EYA1, NPFFR2, CPNE5,
CDO1, SYNDIG1, TTLL7, DKKL1, SERPING1, CCDC185, GRHL2, PNCK, PARD3, RPSAP52, ADCY8, SPINT1, CCDC160, CYP4A11, VSTM1, EMP2, ZBTB8A, OR6C1, CNTNAP2, ENTPD3, NPR1, KCP, NDP, PRR35, GALNT3,
SPOCK3, PP12613, VSTM2L, PLEKHG1, LOC494141, COPZ2, DAAM2, TMEM59L, TRPC6, TMT1B, MAGI2, JCAD, SLC6A20, ENPP5, JPH2, PIANP, RAMP3, C1QTNF4, BCO2, NRG3, CADPS2, KLK9, LOC100289473, FHAD1, SLC10A4,
NPM2, OR1D2, CGNL1, GRIN1, KCNA4, GALNTL6, RASIP1, DRD4, MIR152, PODN, AFAP1L1, ADAM32, CD1B, EGR4, PRDM13, NXPH3, EPHA5, EPHB4, PDX1, CDA, ADAMTSL4, HAP1, RHOB, ARL5C, SVEP1,
SLC8A2, KCTD3, LINC00472, ADGRD2, GFI1B, NPPB, FA2H, SYPL2, AMOTL1, SYNGR3, TFAP2A, PAQR5, HAPLN2, HS6ST3, ERG, LOC100288974, RGS7BP, GALNT16, DGAT2, MT1G, GMNC, ZNF532, ADGRD1, FXYD6-FXYD2, CAVIN1,
NMUR1, CFAP65, CLPSL2, COL5A3, PRLR, ST6GAL2, SALL2, DIPK1B, SP9, CACNB4, GNG13, MIR4488, FBLN5, CREB3L1, OCA2, COL1A1, KCNG4, LPAR3, TMTC1, PALM3, TRPC3, L3MBTL1, EPB41L4A, NKX1-2, GABRA2,
LILRA1, GOLM1, TTYH1, GPM6A, FGF12, PRNT, HCK, ANKK1, EVC2, LAMB2, TNFRSF18, KCNH1, MMP2, PITX3, NHSL2, LAMC3, BCL2L2-PABPN1, RNF180, COBLL1, KL, MC5R, PGLYRP1, CLGN, HTR1E, TMEM235,
MYCN, HTR1A, PTENP1, MCAM, VWA2, UGT3A2, FAM43B, FBXO17, FOSL1, KHDRBS2, ADAMTS19, LAMA4, MTLN, COL16A1, SMAD5, MYH14, MICAL3, KCNA1, COL9A2, LOC339529, KIRREL3, PTPRB, PYDC1, NPHS2, STK33,
ALDH2, RAB3IL1, DKK2, DNAJC22, TP73, KRTAP3-3, MSC, FRMD4B, MIR663B, ADGRV1, OPHN1, DGCR5, CFAP74, PKP2, PTPRG, PCDHB4, LRRC32, ZSCAN12P1, DCC, GPX3, FAM216B, C6orf141, CXXC4, DMRTA2, ARHGAP22,
ATP1B2, APOC1P1, ACVRL1, FADS1, CDH13, DGKK, GPC4, GPR27, PCDH17, KCNK3, WNT2, PTMS, KLK13, FGF19, MAK, GPR63, ERICH5, NFASC, CLDN7, FBLN1, TRPM3, SLC22A24, RHOJ, GABRA3, OR56A4,
MAMDC2, MIR1253, C1S, ITGB5, SERPINB10
